pseudouridine synthase activity (GO:0009982)
Saccharomyces cerevisiae, YeastEnrichr library GO Molecular Function 2018

Set type: genes annotated to a Gene Ontology molecular function

Genes (9):
- CBF5 (pseudouridine synthase CBF5)
- RIB2 (bifunctional DRAP deaminase/tRNA pseudouridine synthase RIB2)
- DEG1 (pseudouridine synthase DEG1)
- PUS1 (pseudouridine synthase PUS1)
- PUS4 (pseudouridine synthase PUS4)
- PUS9 (pseudouridine synthase PUS9)
- PUS2 (pseudouridine synthase PUS2)
- PUS6 (pseudouridine synthase PUS6)
- PUS7 (pseudouridine synthase PUS7)
